Organism: Arabidopsis thaliana
Source: Plant Cistrome DAP-seq (O'Malley et al. 2016)
Assay: DAP-seq on PCR-amplified, unmethylated leaf genomic DNA
Peaks: 4060
Target rule: peak summit from 1,000 bp upstream to 200 bp downstream of the gene start

Genes with a peak near their start (1407):
4CL1, 4CL2, 4CL3, 4CL8, AAE13, AAE16, AAE18, AAP8, AARE, ABA4, ABCB16, ABCB20, ABCF1, ABCG2, ABCG20, ABCG26, ABCG28, ABCG33, ABCG34, ABCG6, ABCI19, ABH1, ACLA-1, ACLA-2, ACLA-3,
ACLB-2, ACR6, ADF11, ADH1, ADT1, ADT5, ADT6, AER, AGD4, AGL23, AGL49, AGL61, AGP14, AGP18, AGP19, AGP30, AGP9, AHA10, AKN2, ALDH10A9, ALDH2B7, ALDH3F1, ALKBH2, AN, ANK,
ANX2, AO1, APR1, APS2, APX1, ARA7, ARAC5, ARF3, ARO1, ARR3, AS2, ASB1, ASD1, ASP4, ASP5, AT1G01230, AT1G01350, AT1G01570, AT1G01880, AT1G01890, AT1G02110, AT1G02952, AT1G03390, AT1G03502, AT1G03506,
AT1G03820, AT1G04800, AT1G04810, AT1G05136, AT1G05450, AT1G05980, AT1G06000, AT1G06002, AT1G06010, AT1G06550, AT1G06560, AT1G07220, AT1G07730, AT1G07885, AT1G08040, AT1G08120, AT1G09176, AT1G10000, AT1G10090, AT1G10100, AT1G10110, AT1G10800, AT1G10810, AT1G10900, AT1G11230,
AT1G11330, AT1G11360, AT1G11785, AT1G11850, AT1G11990, AT1G12000, AT1G12411, AT1G12451, AT1G12460, AT1G12500, AT1G12570, AT1G12650, AT1G14010, AT1G14020, AT1G14170, AT1G14430, AT1G14688, AT1G15120, AT1G15200, AT1G16180, AT1G16310, AT1G16350, AT1G16858, AT1G16860, AT1G18265,
AT1G18720, AT1G19170, AT1G19190, AT1G20040, AT1G20220, AT1G20816, AT1G20967, AT1G21400, AT1G21470, AT1G21530, AT1G21540, AT1G21780, AT1G22410, AT1G22930, AT1G23560, AT1G23640, AT1G23650, AT1G23710, AT1G23970, AT1G24110, AT1G24159, AT1G24210, AT1G24405, AT1G24600, AT1G25530,
AT1G26160, AT1G26218, AT1G26235, AT1G26590, AT1G26640, AT1G26815, AT1G27900, AT1G28281, AT1G28680, AT1G28815, AT1G29070, AT1G29500, AT1G29670, AT1G29880, AT1G30080, AT1G30130, AT1G30750, AT1G31390, AT1G31485, AT1G31710, AT1G32280, AT1G32630, AT1G33320, AT1G35180, AT1G35181,
AT1G35830, AT1G36675, AT1G36942, AT1G42120, AT1G44920, AT1G44970, AT1G44990, AT1G45231, AT1G46840, AT1G47280, AT1G47480, AT1G48400, AT1G48570, AT1G48610, AT1G48690, AT1G48698, AT1G48830, AT1G48840, AT1G48860, AT1G48990, AT1G49250, AT1G49390, AT1G49990, AT1G50270, AT1G50691,
AT1G50730, AT1G51520, AT1G51650, AT1G52100, AT1G52490, AT1G52540, AT1G52630, AT1G52820, AT1G53340, AT1G53345, AT1G54540, AT1G54610, AT1G55050, AT1G55090, AT1G55210, AT1G55535, AT1G56020, AT1G56230, AT1G56310, AT1G56385, AT1G57590, AT1G57765, AT1G58170, AT1G58420, AT1G60400,
AT1G61670, AT1G63070, AT1G63100, AT1G63140, AT1G63295, AT1G63550, AT1G63870, AT1G64185, AT1G64625, AT1G64628, AT1G64680, AT1G65720, AT1G65870, AT1G66110, AT1G66310, AT1G66810, AT1G66820, AT1G67270, AT1G67350, AT1G67635, AT1G67700, AT1G68660, AT1G68710, AT1G68850, AT1G68860,
AT1G68960, AT1G69190, AT1G70130, AT1G71015, AT1G71691, AT1G71840, AT1G71970, AT1G72010, AT1G72230, AT1G72240, AT1G72510, AT1G73066, AT1G73655, AT1G74050, AT1G74055, AT1G74360, AT1G74460, AT1G74790, AT1G75163, AT1G75166, AT1G75180, AT1G75190, AT1G76065, AT1G76070, AT1G76240,
AT1G76370, AT1G77500, AT1G77520, AT1G78420, AT1G78560, AT1G78990, AT1G79640, AT1G80290, AT1G80360, AT1G80780, AT1G80865, AT1G80910, AT2G01010, AT2G01023, AT2G01600, AT2G01780, AT2G02550, AT2G02960, AT2G04495, AT2G05752, AT2G05755, AT2G05812, AT2G05920, AT2G06845, AT2G08986,
AT2G10975, AT2G14520, AT2G14692, AT2G14860, AT2G14870, AT2G16760, AT2G17680, AT2G17710, AT2G17787, AT2G18210, AT2G18770, AT2G19385, AT2G20050, AT2G20921, AT2G21210, AT2G21340, AT2G21430, AT2G22370, AT2G22420, AT2G22890, AT2G22930, AT2G22960, AT2G23450, AT2G24300, AT2G24310,
AT2G24460, AT2G24700, AT2G25970, AT2G25980, AT2G25990, AT2G26750, AT2G26800, AT2G27260, AT2G27285, AT2G27980, AT2G28770, AT2G28940, AT2G28960, AT2G28970, AT2G29040, AT2G29210, AT2G29600, AT2G29710, AT2G30350, AT2G30720, AT2G30730, AT2G30850, AT2G31141, AT2G31215, AT2G31590,
AT2G31790, AT2G31850, AT2G32110, AT2G32210, AT2G32487, AT2G33360, AT2G33705, AT2G34590, AT2G34730, AT2G34740, AT2G36210, AT2G36290, AT2G36295, AT2G36770, AT2G36860, AT2G36881, AT2G36885, AT2G37200, AT2G37362, AT2G37478, AT2G37480, AT2G38030, AT2G38240, AT2G38304, AT2G38500,
AT2G39110, AT2G39725, AT2G40070, AT2G40116, AT2G40450, AT2G41040, AT2G41170, AT2G42060, AT2G42860, AT2G42990, AT2G43030, AT2G43160, AT2G43370, AT2G43630, AT2G43720, AT2G44130, AT2G44430, AT2G44660, AT2G44730, AT2G44940, AT2G45290, AT2G45300, AT2G45910, AT2G46160, AT2G46320,
AT2G46550, AT2G46560, AT2G46850, AT2G47440, AT3G01310, AT3G01322, AT3G01325, AT3G01450, AT3G01880, AT3G01980, AT3G02160, AT3G02360, AT3G02420, AT3G02590, AT3G02880, AT3G03773, AT3G03940, AT3G04160, AT3G04220, AT3G04300, AT3G04440, AT3G04590, AT3G04650, AT3G04780, AT3G04930,
AT3G05050, AT3G05390, AT3G05400, AT3G06142, AT3G06620, AT3G06750, AT3G07460, AT3G08020, AT3G08570, AT3G08630, AT3G08636, AT3G08640, AT3G08890, AT3G09430, AT3G09850, AT3G09860, AT3G09980, AT3G10116, AT3G10810, AT3G11100, AT3G11160, AT3G11285, AT3G11320, AT3G11780, AT3G11800,
AT3G12130, AT3G12540, AT3G13226, AT3G13228, AT3G13240, AT3G13510, AT3G13590, AT3G14320, AT3G14360, AT3G14380, AT3G14600, AT3G14960, AT3G15010, AT3G15720, AT3G16160, AT3G16710, AT3G16940, AT3G17130, AT3G18580, AT3G18957, AT3G18960, AT3G19320, AT3G19330, AT3G19360, AT3G19370,
AT3G19810, AT3G19920, AT3G20898, AT3G21330, AT3G22121, AT3G22142, AT3G22540, AT3G22600, AT3G22620, AT3G23460, AT3G24230, AT3G24510, AT3G24600, AT3G24740, AT3G24840, AT3G25030, AT3G25600, AT3G25790, AT3G25855, AT3G26750, AT3G27570, AT3G27600, AT3G28216, AT3G28220, AT3G28460,
AT3G28620, AT3G29080, AT3G29305, AT3G29310, AT3G29630, AT3G29680, AT3G29750, AT3G30805, AT3G31430, AT3G33528, AT3G33530, AT3G42390, AT3G42550, AT3G43291, AT3G43590, AT3G44100, AT3G44450, AT3G44765, AT3G44810, AT3G44850, AT3G45443, AT3G45580, AT3G45680, AT3G45840, AT3G45880,
AT3G47850, AT3G48020, AT3G48060, AT3G48115, AT3G48180, AT3G48185, AT3G48440, AT3G48450, AT3G48840, AT3G48880, AT3G49060, AT3G49142, AT3G49150, AT3G49320, AT3G49330, AT3G50120, AT3G50123, AT3G50130, AT3G50300, AT3G50350, AT3G50420, AT3G50682, AT3G50685, AT3G51230, AT3G51510,
AT3G51700, AT3G51710, AT3G51720, AT3G52220, AT3G52230, AT3G52285, AT3G52350, AT3G52550, AT3G52790, AT3G53100, AT3G53220, AT3G54085, AT3G54250, AT3G54410, AT3G54530, AT3G54680, AT3G54740, AT3G55060, AT3G55070, AT3G58330, AT3G59190, AT3G60340, AT3G60560, AT3G61310, AT3G61320,
AT3G62220, AT3G62730, AT3G62735, AT3G63400, AT3G63445, AT4G00695, AT4G01790, AT4G02200, AT4G03405, AT4G03410, AT4G04480, AT4G04670, AT4G05030, AT4G05040, AT4G05620, AT4G06744, AT4G08170, AT4G08176, AT4G09110, AT4G09440, AT4G09530, AT4G09810, AT4G10030, AT4G10150, AT4G10260,
AT4G10265, AT4G10510, AT4G10603, AT4G11020, AT4G11680, AT4G11690, AT4G12500, AT4G12545, AT4G12870, AT4G13330, AT4G13360, AT4G13450, AT4G13710, AT4G13820, AT4G14190, AT4G14200, AT4G14240, AT4G14272, AT4G15820, AT4G15960, AT4G16380, AT4G16610, AT4G17080, AT4G17280, AT4G17680,
AT4G17740, AT4G18690, AT4G18930, AT4G19645, AT4G20160, AT4G20230, AT4G20390, AT4G21630, AT4G21640, AT4G21926, AT4G22050, AT4G22110, AT4G22212, AT4G22214, AT4G22753, AT4G23500, AT4G24070, AT4G24130, AT4G24810, AT4G24975, AT4G25320, AT4G25690, AT4G25692, AT4G27020, AT4G27190,
AT4G27570, AT4G27620, AT4G27640, AT4G27740, AT4G28030, AT4G28340, AT4G28350, AT4G28450, AT4G28460, AT4G29690, AT4G29970, AT4G30470, AT4G30790, AT4G31320, AT4G31350, AT4G31740, AT4G32120, AT4G32140, AT4G32272, AT4G32470, AT4G33160, AT4G33565, AT4G33910, AT4G33945, AT4G34550,
AT4G34960, AT4G35880, AT4G35980, AT4G36648, AT4G36770, AT4G36860, AT4G36945, AT4G37880, AT4G38080, AT4G38690, AT4G38940, AT4G39040, AT4G39230, AT4G39235, AT4G39756, AT4G39930, AT4G39970, AT4G40011, AT4G40045, AT4G40085, AT5G01020, AT5G01225, AT5G01870, AT5G02140, AT5G02540,
AT5G02580, AT5G02990, AT5G03000, AT5G03250, AT5G03500, AT5G03640, AT5G03944, AT5G05640, AT5G05985, AT5G06450, AT5G06610, AT5G06730, AT5G07475, AT5G07490, AT5G07940, AT5G08075, AT5G08250, AT5G09480, AT5G09655, AT5G09910, AT5G10160, AT5G11960, AT5G12040, AT5G12970, AT5G13720,
AT5G13900, AT5G14080, AT5G14150, AT5G14160, AT5G14360, AT5G14410, AT5G14470, AT5G14980, AT5G14990, AT5G15180, AT5G15200, AT5G15790, AT5G16330, AT5G16720, AT5G16920, AT5G17010, AT5G17090, AT5G17160, AT5G17410, AT5G18150, AT5G18460, AT5G18760, AT5G18770, AT5G19060, AT5G19440,
AT5G19485, AT5G19510, AT5G20200, AT5G20290, AT5G22020, AT5G22670, AT5G22700, AT5G23520, AT5G23610, AT5G23700, AT5G23750, AT5G23890, AT5G24430, AT5G24760, AT5G24970, AT5G24990, AT5G26262, AT5G26360, AT5G26620, AT5G26690, AT5G26700, AT5G26731, AT5G27120, AT5G27370, AT5G27889,
AT5G27890, AT5G27930, AT5G28040, AT5G28500, AT5G28690, AT5G29054, AT5G30490, AT5G35100, AT5G35735, AT5G36920, AT5G37000, AT5G37540, AT5G38340, AT5G38344, AT5G38650, AT5G38730, AT5G38790, AT5G39010, AT5G39020, AT5G39410, AT5G40000, AT5G40340, AT5G40500, AT5G41580, AT5G42120,
AT5G42232, AT5G42310, AT5G43480, AT5G43530, AT5G43535, AT5G43690, AT5G43930, AT5G44350, AT5G44360, AT5G44400, AT5G44720, AT5G44730, AT5G45220, AT5G45470, AT5G45475, AT5G45740, AT5G45745, AT5G46080, AT5G46600, AT5G46870, AT5G47130, AT5G47400, AT5G47530, AT5G47700, AT5G47710,
AT5G48530, AT5G48560, AT5G48657, AT5G48660, AT5G48835, AT5G49040, AT5G49050, AT5G49260, AT5G50370, AT5G51055, AT5G51530, AT5G51770, AT5G51910, AT5G52190, AT5G52270, AT5G52975, AT5G53150, AT5G53710, AT5G53720, AT5G53730, AT5G53740, AT5G53990, AT5G54000, AT5G55010, AT5G55180,
AT5G55320, AT5G55340, AT5G55620, AT5G55720, AT5G55860, AT5G56070, AT5G56075, AT5G56260, AT5G56700, AT5G56770, AT5G56840, AT5G58150, AT5G58160, AT5G58300, AT5G58375, AT5G58530, AT5G58790, AT5G58920, AT5G59460, AT5G59470, AT5G60060, AT5G60710, AT5G60750, AT5G61300, AT5G61570,
AT5G61865, AT5G62210, AT5G62350, AT5G62580, AT5G62710, AT5G63040, AT5G64110, AT5G64816, AT5G65170, AT5G65300, AT5G65533, AT5G65535, AT5G65540, AT5G65620, AT5G66070, AT5G66120, AT5G66250, AT5G66607, AT5G66720, AT5G66830, ATA1, ATCAD4, ATCSLB05, ATH13, ATHXK4,
ATKDSA2, ATL15, ATL5, ATMAP65-6, ATMS1, ATR2, ATRAD17, ATRPAC42, AVP1, AXS2, BASS2, BCAT-1, BCAT4, BCDH BETA1, BGLU45, BIL4, BIO1, BIO2, BIR6, BLI, BPC6, BSK4, BZIP17, bZIP3, C4H,
CAB1, CAC3, CAM9, Cand8, CAP1, CB5-B, CB5-C, CBL, CBR, CCD1, CCH, CCoAOMT1, CCR1, CDC2, CDC20.2, cdc2cAt, CEL5, CEP3, CER1, CER4, CESA2, CESA5, CHIL, CHX21, chx28,
CHX3, cICDH, CINV1, CINV2, CIPK18, CIPK8, CKL2, ckl5, CLE20, CLPB4, CLPC1, CLPP4, CM1, CNGC16, CNGC8, CP12-2, CP12-3, CPI1, CPK18, CPK33, CPK34, Cpn60beta3, Cpn60beta4, cPT5, CRK12,
CRK37, CRLK1, CRLK2, CRR21, CSA1, CUL3, CYCJ18, CYCP1;1, CYP714A2, CYP71A28, CYP83A1, CYP84A4, CYP86A4, CYP96A11, CYSC1, DAR7, DCP1, DCP5, DDB1B, DEG15, DER2.1, DET1, DFB, DFL2, DFR,
DGAT3, DHAR1, DHNAT1, DHS1, DIR1, DJ1F, DML2, DMS11, DOT1, DREB1A, DRL1, DUF4, ECI1, ECT1, EGY1, EIF4G, ELF3, EMB1080, EMB1135, EMB1144, emb1379, EMB2107, EMB2745, EMB2753, EMB3119,
ENODL5, ERD2B, ERF12, ESP, EX2, EXO70G2, EXO70H2, EXPA10, F3H, FAD3, FADA, FER, FKBP13, FKD1, FLA13, FLN2, FOA1, FRA1, FRO2, FRO8, FRS8, FT, FUT6, G18F, G6PD4,
G6PD6, GASA4, GATA17, GEA6, GEM, GGT3, GL2, GLB1, GLN1.3, GLN1;4, GLP5, GolS10, GPAT4, GPK1, GPX2, GRX480, GRXC1, GSH2, GSL8, GSTF10, GSTF9, GSTU20, GSTU28, GSTU8, GUN1,
HB-3, HB18, HCT, HHP1, HISN6B, HMGB5, HSI2, HSK, HSL2, HSP17.6A, HSP60, HSP93-III, HTA12, HTH, HYD1, HYH, IAA15, IBH1, ICU2, IDD4, IDL1, IIL1, IMS1, IPK1, iqd17,
IQD3, IRX15-L, IRX3, IRX6, J20, KAB1, KAT5, KCS10, KCS11, KNAT7, KPL, KUP5, LAC16, LAC6, LACS9, LBD13, LBD20, LBO1, LCR11, LCR12, LCR14, LCR29, LEA, LOS4, LOX6,
LP1, LPD1, LPLAT1, LPP3, LPPgamma, LPR1, LSH1, LSH7, LTA2, LTPG2, LUG, LUL4, LUP5, LysoPL2, MAC3B, MAF1, MAMI, MAP70-2, MAP70-5, MAPKKK14, MAPKKK18, MAPR3, MAT3, MBD9, MEE20,
MEE3, MEE32, MEE55, MGT1, MIOX1, MIR164c, MIR165a, MIR396b, MIR398a, MIR413, MIR835, MIR866, MIRO3, MLP168, MMH-1, MOT1, MPK1, MS2, MSL5, MSP2, MT1C, MTHFR1, MTHFR2, MTM1, MTO1,
MUR1, MYB1, MYB3, MYB41, MYB43, MYB6, MYB67, MYB84, MYB89, MYC2, NAC014, NAC049, NAC096, NDP1, NEK5, NF-YA6, NF-YC1, NIG, NIP1, NPGR2, NPR4, NRP1, NRPD2A, NRT2.3, NRT2.6,
NS1, NTMC2T5.2, NUDT11, NUDT24, OFP15, OFP5, OPR2, ORP1D, OVA2, P1R1, PAL1, PAL2, PAL4, PAS1, PBL1, PBRP, PDE337, PDF1.2c, PDF2, PDH-E1 ALPHA, PDH-E1 BETA, PDIL2-3, PDIL5-1, PES1, PGN,
PGSIP5, PH1, PHS1, PHT2;1, PHV, PIE1, PIL2, PIP1;5, PKP-ALPHA, PKp3, PLDEPSILON, PLP8, PMEPCRF, PMI1, PNP-A, PnsB4, PP2-B5, PPa6, PPD1, PPOX, PRA1.A2, PRA1.G2, PRA7, PRK5, PROPEP3,
PRP39-2, PRP40C, PSAT, PSD3, PSF2, PSK2, PTAC7, PTR6, PUB17, PVA12, PYR6, RABA1c, RAD52-2, RALFL24, RAN4, RANGAP1, RAP2.4, RBL14, RCI2B, RECQSIM, REV3, RGTA1, RGTA2, RHA1, RHA3B,
RHC2A, RHM1, RHS8, RIN4, RKL1, RLP3, ROP1, ROP2, RPP8, rps15ab, RPS5B, RS2Z33, RS40, RTFL15, RUL1, RUS6, RWA4, RWP1, SAHH2, SAM-2, SAM1, SAPX, SBE2.1, SBP2, SBTI1.1,
SCAR4, SCL30, SCPL13, scpl28, scpl29, SCRL6, SDRB, SEN1, SEP1, SERAT2;1, SETH5, SHM4, SHS1, SIP1, SK20, SK41, SK42, SMT1, SNOR108, SNOR95, SNRK2.7, SOS4, SOT17, SQP1, SS2,
ST4B, STP12, STY8, SULTR1;2, SUS2, SUS5, SUT4, SWEET10, SYP132, SYP61, TBL1, TBL28, TBL30, TCH2, TCP17, TDP1, TET14, TET5, TGG2, THO5, Tic20-V, TIFY8, TIL1, TLP1, TOP1ALPHA,
TPD1, TPR14, TPS9, TPX1, TRM14, TRP1, TSB1, TSBtype2, TT4, TTG2, TUA5, U1.5, UBA 2, UBQ3, UCC1, UGT71C1, UGT72B3, UGT73B4, UGT74B1, UGT78D1, UGT89B1, ULI3, UMAMIT22, UMAMIT33, UMAMIT36,
UMAMIT37, UMAMIT8, URO, UXS6, VAM3, VAMP721, VAMP725, VAMP726, VPS28-2, VPS45, VPS60.1, VRN1, VTI1B, WEB1, WLIM1, WLIM2b, WNK10, WNK4, WOX14, WRKY24, WRKY56, WRKY62, WRKY66, XBAT34, XBCP3,
YLS2, YLS5, YSL7, ZAT6, ZFP1, ZFP8, ZML2

Regulon: MYB99 binding targets
Family: MYB
Product: myb domain protein 99
GEO sample: GSM1925488
